EDIL3-DT
Homo sapiens, Enrichr library lncHUB lncRNA Co-Expression

Set type: genes whose expression correlates most with the named gene across public RNA-seq samples
Resource: https://amp.pharm.mssm.edu/lnchub/

Genes (100):
ABI3BP, ADCY5, AFAP1, ARHGEF10, ARSB, ASB2, AXL, BICC1, C5orf24, C8orf88, CALD1, CALHM5, CASQ2, CAVIN1, CDH11, CDH13, CFL2, CHSY3, CLIC4, COL4A1, COL4A2, CORO1C, DACT3, DCHS1, DIP2C,
DIXDC1, DNAJB4, EDIL3, EHD2, EMILIN1, EML1, EOGT, ESYT2, FAT4, FERMT2, FILIP1L, FLNA, GIPC3, GJC1, GPC6, GPR21, GPX8, GUCY1B1, HCFC2, HTR1B, IKBIP, IRAG1, ITGA8, ITGB1, JPH2,
KANK2, KATNAL1, KLHL20, LAMA4, LOXL2, MAP7D3, MEF2A, MPRIP, MSRB3, MYLK, MYOCD, NEURL1B, NID1, NRP1, PDE4D, PHLDB2, PKD2, POFUT4, POGLUT2, PPP1R12A, PPP1R12B, PRICKLE2, PRKG1, PRUNE2, PTPRD,
RAB23, RAB9B, RAPGEF5, RASL12, RBFOX2, ROR1, RUSC2, SEC23A, SLMAP, SMIM10, SNX7, SPARC, SSC5D, STX2, TGFB1I1, TMEM43, TMEM47, TPM1, TRPC1, TSPAN18, TTLL7, ULK2, VCAN, VCL, YWHAH
